HES1 promoter-Notch enhancer complex
Homo sapiens, Harmonizome dataset CORUM Protein Complexes

Link: http://mips.helmholtz-muenchen.de/genre/proj/corum/complexdetails.html?id=2639
Set type: protein complex
Association: protein-protein complex associations from curated complexes
Measurement: association by literature curation

Genes (13):
EP300 RBPJ MED1 POLR2A NOTCH1 SUPT6H SUPT16H MAML1 CDK9 CDK7 CDK8 CCNT1 INPP5K
